Organism: Candida dubliniensis CD36
Source: Gene Ontology annotations
Aspect: biological process
Evidence codes: IEA electronic annotation

Genes annotated directly (1):
- SWC4 (Swc4p): acts upstream of or within, IEA

Further genes annotated to more specific terms (16):
- CD36_62990 (uncharacterized protein)
- CD36_86080 (uncharacterized protein)
- CD36_86140 (peroxiredoxin)
- CD36_86310 (peroxiredoxin)
- CKA1 (casein kinase 2 catalytic subunit)
- CKB2 (casein kinase 2 regulatory subunit)
- CMK2 (calmodulin-dependent protein kinase)
- CYR1 (adenylate cyclase)
- GPA2 (guanine nucleotide-binding protein subunit alpha)
- HRK1 (putative serine/threonine protein kinase)
- HST3 (NAD-dependent histone deacetylase)
- SWI4 (SBF complex DNA-binding subunit)
- TLO1
- TLO2
- TPK2 (cAMP-dependent protein kinase catalytic subunit)
- TRA1 (histone acetyltransferase)

GO term: negative regulation of DNA-templated transcription
Any process that stops, prevents, or reduces the frequency, rate or extent of cellular DNA-templated transcription.
Identifier: GO:0045892
Synonyms: down regulation of transcription, DNA-dependent; down-regulation of transcription, DNA-dependent; downregulation of transcription, DNA-dependent; negative regulation of cellular transcription, DNA-dependent; negative regulation of transcription, DNA-dependent; negative regulation of transcription, DNA-templated
Parent terms: is a regulation of DNA-templated transcription; is a negative regulation of RNA biosynthetic process
Regulates: negatively regulates DNA-templated transcription
Child terms with annotated genes: negative regulation of transcription by RNA polymerase II (16)
